Organism: Mus musculus
Source: Alliance of Genome Resources curated wild-type expression
Aspect: anatomical structure

Genes expressed here (45):
- Adamts18 (ADAM metallopeptidase with thrombospondin type 1 motif 18): (TS22, RNA in situ) PMID:35240198; (TS28, RT-PCR) PMID:27638769
- Adh1 (alcohol dehydrogenase 1 (class I)): (TS22, RNA in situ) PMID:8892527; (TS24, RNA in situ) PMID:8892527
- Aldh1a1 (aldehyde dehydrogenase family 1, subfamily A1): (TS28, RNA in situ) PMID:11744377
- Ano1 (anoctamin 1, calcium activated chloride channel): (TS26, RNA in situ) PMID:19059364
- Arl8b (ADP-ribosylation factor-like 8B): (TS23, RNA in situ) PMID:21267068
- Barx2 (BarH-like homeobox 2): (TS23, RNA in situ) PMID:21267068
- Cblc (Cbl proto-oncogene c): (TS23, RNA in situ) PMID:21267068
- Cd2ap (CD2-associated protein): (TS25, immunohistochemistry) PMID:18177421
- Col2a1 (collagen, type II, alpha 1): (TS24, RNA in situ) PMID:9112989; (TS26, RNA in situ) PMID:9112989; 3 more
- Col6a1 (collagen, type VI, alpha 1): (TS24, immunohistochemistry) PMID:8853993
- Crim1 (cysteine rich transmembrane BMP regulator 1): (TS26, RNA in situ) PMID:10842084; (TS22, RNA in situ) PMID:10842084; 1 more
- Cxcl14 (C-X-C motif chemokine ligand 14): (TS27, RNA in situ) PMID:23727298; (TS24, RNA in situ) PMID:23727298
- Dsp (desmoplakin): (TS23, RNA in situ) PMID:21267068
- Elf3 (E74-like factor 3): (TS27, RNA in situ) PMID:11025204; (TS28, RNA in situ) PMID:11025204
- Epcam (epithelial cell adhesion molecule): (TS23, RNA in situ) PMID:21267068
- Eps8l2 (EPS8-like 2): (TS23, RNA in situ) PMID:21267068
- F11r (F11 receptor): (TS23, RNA in situ) PMID:21267068; (TS24, immunohistochemistry) PMID:17118692
- Fgf7 (fibroblast growth factor 7): (TS22, RNA in situ) PMID:10821755
- Fndc1 (fibronectin type III domain containing 1): (TS22, RNA in situ) PMID:11180952; (TS23, RNA in situ) PMID:21267068; 3 more
- Foxc1 (forkhead box C1): (TS24, knock-in reporter) PMID:10395790
- Fras1 (Fraser extracellular matrix complex subunit 1): (TS24, immunohistochemistry) PMID:17251066
- Frem1 (Fras1 related extracellular matrix protein 1): (TS24, immunohistochemistry) PMID:17251066
- Frem2 (Fras1 related extracellular matrix protein 2): (TS24, immunohistochemistry) PMID:17251066
- Frem3 (Fras1 related extracellular matrix protein 3): (TS24, immunohistochemistry) PMID:17251066
- Gatad1 (GATA zinc finger domain containing 1): (TS28, RNA in situ) PMID:12062807; (TS27, RNA in situ) PMID:12062807
- Hsp90aa1 (heat shock protein 90, alpha (cytosolic), class A member 1): (TS24, RNA in situ) PMID:8974842; (TS22, RNA in situ) PMID:8974842
- Hsp90ab1 (heat shock protein 90 alpha (cytosolic), class B member 1): (TS22, RNA in situ) PMID:8974842; (TS24, RNA in situ) PMID:8974842
- Hspa8 (heat shock protein family A (Hsp70) member 8): (TS24, RNA in situ) PMID:8974842; (TS26, RNA in situ) PMID:8974842; 1 more
- Hspd1 (heat shock protein 1 (chaperonin)): (TS22, RNA in situ) PMID:8974842; (TS24, RNA in situ) PMID:8974842
- Klf5 (Kruppel-like transcription factor 5): (TS27, RNA in situ) PMID:21600198; (TS28, RNA in situ) PMID:21600198; 2 more
- Kpna1 (karyopherin subunit alpha 1): (TS23, RNA in situ) PMID:21267068
- Krt14 (keratin 14): (TS26, immunohistochemistry) PMID:7531631; (TS28, western) PMID:7531631; 5 more
- Krt4 (keratin 4): (TS24, immunohistochemistry) PMID:7531631; (TS22, immunohistochemistry) PMID:7531631; 4 more
- Krt5 (keratin 5): (TS23, RNA in situ) PMID:21267068
- Muc16 (mucin 16): (TS28, immunohistochemistry) PMID:18637025
- Otx1 (orthodenticle homeobox 1): (TS23, RNA in situ) PMID:21267068
- Pax6 (paired box 6): (TS22, immunohistochemistry) PMID:22367714; (TS25, RNA in situ) PMID:9847251
- Pdgfa (platelet derived growth factor, alpha): (TS23, RNA in situ) PMID:21267068
- Rab27b (RAB27B, member RAS oncogene family): (TS23, RNA in situ) PMID:21267068
- S100a6 (S100 calcium binding protein A6 (calcyclin)): (TS24, RNA in situ) PMID:11180952; (TS26, RNA in situ) PMID:11180952; 2 more
- Sdc1 (syndecan 1): (TS23, immunohistochemistry) PMID:2015796
- Snx31 (sorting nexin 31): (TS23, RNA in situ) PMID:21267068
- Stra6 (stimulated by retinoic acid gene 6): (TS25, immunohistochemistry) PMID:9203140
- Tlr7 (toll-like receptor 7): (TS24, immunohistochemistry) PMID:40521682
- Zfp750 (zinc finger protein 750): (TS23, RNA in situ) PMID:21267068

Further genes annotated to more specific terms (28):
Foxc2, Spry1, Sfrp1, Dusp6, Col15a1, Jun, Sfn, Ccnd2, Ccnd1, Smad2, Smad5, Mki67, Spry2, Fgfr2, Smad1, Ctnnb1, Mapk1, Axin2, Tfap2b, Smad9, Mapk3, Shh, Penk, Tsc22d1, Etv5,
Etv4, Mafb, Tff3

Structure: conjunctival sac
Identifier: EMAPA:18233
Parent terms: part of eye
Child terms with annotated genes: conjunctiva epithelium (30); bulbar conjunctiva (3); palpebral conjunctiva (1); conjunctival fornix (1)
